# congenital myasthenic syndrome 12

Organism: Xenopus tropicalis
Source: Alliance of Genome Resources disease annotations
Evidence codes: IEA electronic annotation

A congenital myasthenic syndrome characterized by autosomal recessive inheritance of onset of proximal muscle weakness in the first decade that generally responds well to acetylcholinesterase inhibitor treatment that has material basis in homozygous or compound heterozygous mutation in the GFPT1 gene on chromosome 2p13.

Associated genes (1):
- gfpt1 (glutamine--fructose-6-phosphate transaminase 1): implicated via orthology, IEA based on GFPT1 (Hsa), Gfpt1 (Mmu)

Identifier: DOID:0110660
Synonyms: CMS12; CMSTA1; congenital myasthenia 12 with tubular aggregates; Myasthenic Syndrome, Congenital, with Tubular Aggregates 1
Parent terms: is a autosomal recessive disease; is a congenital myasthenic syndrome
